Organism: Schizosaccharomyces pombe
Source: Gene Ontology annotations
Aspect: molecular function
Evidence codes: IBA biological aspect of ancestor; IEA electronic annotation

Genes annotated directly (1):
- pro1 (gamma-glutamyl phosphate reductase Pro1): enables, IEA; IBA

GO term: glutamate-5-semialdehyde dehydrogenase (NADP+) activity
Catalysis of the reaction: L-glutamate 5-semialdehyde + NADP+ + phosphate = L-glutamyl 5-phosphate + H+ + NADPH.
Identifier: GO:0004350
Synonyms: glutamate-phosphate reductase activity; glutamylphosphate reductase activity
Parent terms: is a oxidoreductase activity, acting on the aldehyde or oxo group of donors, NAD or NADP as acceptor
